Organism: Mus musculus
Source: miEAA, NPInter mature

microRNAs (9):
mmu-miR-682, mmu-miR-130b-3p, mmu-miR-301a-3p, mmu-miR-721, mmu-miR-6341, mmu-miR-6389, mmu-miR-6382, mmu-miR-301b-3p, mmu-miR-7239-3p

microRNA set: Gm1667
